Regulator: TLE1 (TLE family member 1, transcriptional corepressor)
Species: Homo sapiens
Database: RegNetwork

Targets (55):
HES6, HMGB1, HHEX, CDK1, KDM6A, TK1, CELF3, ATN1, SIX2, GSTM4, PEX2, MPHOSPH6, POLE2, CCL18, ZFP64, HLA-DQA1, EIF2S2, ARL4D, RPA2, MORF4L2, HNF1A, PFN1, RNF10, CRCT1, PRDM1,
SNRPG, TLE2, LEF1, TLE1, ARL3, PCDHA4, FOXA2, RUNX3, FUBP1, FOXG1, HSPE1, ERH, SERPINB9, BTBD2, SAT1, UTY, SIX3, RUNX1, HES1, IL6ST, CDKN2C, PSMD11, DLEU1, PAFAH1B3, MSX1,
DAZAP2, POLB, SIX6, SIX1, FXYD6
